Organism: Homo sapiens
Source: miEAA, GO Annotations indirect mature

microRNAs (118):
- hsa-miR-1-3p
- hsa-miR-106a-3p
- hsa-miR-1234-3p
- hsa-miR-1236-3p
- hsa-miR-124-3p
- hsa-miR-1265
- hsa-miR-1277-5p
- hsa-miR-1281
- hsa-miR-1304-3p
- hsa-miR-1307-3p
- hsa-miR-132-3p
- hsa-miR-134-5p
- hsa-miR-1343-5p
- hsa-miR-139-3p
- hsa-miR-143-5p
- hsa-miR-152-3p
- hsa-miR-155-5p
- hsa-miR-181a-5p
- hsa-miR-185-5p
- hsa-miR-18a-5p
- hsa-miR-190a-3p
- hsa-miR-19a-3p
- hsa-miR-19b-3p
- hsa-miR-205-5p
- hsa-miR-218-5p
- hsa-miR-221-3p
- hsa-miR-2278
- hsa-miR-2355-3p
- hsa-miR-2355-5p
- hsa-miR-2682-3p
- hsa-miR-299-3p
- hsa-miR-29b-3p
- hsa-miR-30a-5p
- hsa-miR-30b-5p
- hsa-miR-30c-5p
- hsa-miR-30d-5p
- hsa-miR-30e-5p
- hsa-miR-3150a-3p
- hsa-miR-3151-5p
- hsa-miR-3175
- hsa-miR-320b
- hsa-miR-324-3p
- hsa-miR-329-3p
- hsa-miR-335-5p
- hsa-miR-34a-5p
- hsa-miR-3529-3p
- hsa-miR-3614-5p
- hsa-miR-3617-5p
- hsa-miR-362-3p
- hsa-miR-3680-3p
- hsa-miR-3909
- hsa-miR-3941
- hsa-miR-4284
- hsa-miR-4306
- hsa-miR-4447
- hsa-miR-4472
- hsa-miR-4495
- hsa-miR-450b-5p
- hsa-miR-4524b-3p
- hsa-miR-4638-5p
- hsa-miR-4644
- hsa-miR-4757-5p
- hsa-miR-4764-5p
- hsa-miR-4772-3p
- hsa-miR-4789-3p
- hsa-miR-484
- hsa-miR-491-3p
- hsa-miR-491-5p
- hsa-miR-5011-5p
- hsa-miR-502-3p
- hsa-miR-503-5p
- hsa-miR-504-3p
- hsa-miR-507
- hsa-miR-517a-3p
- hsa-miR-518a-5p
- hsa-miR-5193
- hsa-miR-5195-5p
- hsa-miR-527
- hsa-miR-548aw
- hsa-miR-551b-5p
- hsa-miR-557
- hsa-miR-561-5p
- hsa-miR-5693
- hsa-miR-5698
- hsa-miR-582-3p
- hsa-miR-586
- hsa-miR-603
- hsa-miR-615-3p
- hsa-miR-625-3p
- hsa-miR-641
- hsa-miR-6499-3p
- hsa-miR-6500-3p
- hsa-miR-6731-5p
- hsa-miR-6741-3p
- hsa-miR-6742-5p
- hsa-miR-6744-3p
- hsa-miR-676-3p
- hsa-miR-6763-5p
- hsa-miR-6781-3p
- hsa-miR-6791-3p
- hsa-miR-6796-5p
- hsa-miR-6825-5p
- hsa-miR-6829-3p
- hsa-miR-6830-5p
- hsa-miR-6852-3p
- hsa-miR-6881-5p
- hsa-miR-6888-5p
- hsa-miR-6890-3p
- hsa-miR-7107-5p
- hsa-miR-760
- hsa-miR-7844-5p
- hsa-miR-8085
- hsa-miR-8485
- hsa-miR-873-3p
- hsa-miR-877-3p
- hsa-miR-885-5p
- hsa-miR-891a-3p
- hsa-miR-939-5p

microRNA set: glycoprotein biosynthetic process (GO:0009101)
